# cellular response to heat

Organism: Xenopus tropicalis
Source: Gene Ontology annotations
Aspect: biological process
Evidence codes: IBA biological aspect of ancestor; ISS sequence or structural similarity

Any process that results in a change in state or activity of a cell (in terms of movement, secretion, enzyme production, gene expression, etc.) as a result of a heat stimulus, a temperature stimulus above the optimal temperature for that organism.

Genes annotated directly (3):
- hikeshi (heat shock protein nuclear import factor hikeshi): acts upstream of or within, ISS
- sumo1 (small ubiquitin like modifier 1): acts upstream of or within, ISS
- vcp (valosin containing protein): acts upstream of or within, ISS

Genes annotated directly: involved in, IBA (6):
hsp90ab1 dnaja2 hsp90aa1 dnaja4 clpb dnaja4.2

Further genes annotated to more specific terms (1):
hsbp1

Identifier: GO:0034605
Synonyms: cellular response to heat stress
Parent terms: is a response to heat; is a cellular response to stress
Child terms with annotated genes: cellular heat acclimation (1)
